# gga-miR-6562-3p

Organism: Gallus gallus
Source: miRDB v6.0
Method: targets predicted by MirTarget, scored from 50 to 100; a score above 80 is most likely real

Predicted targets, score 80 to 90 (71):
FNIP2 CRTAP PTPN21 RWDD2B CENPW GSK3A WDR41 LETM1 ACCSL SNTG1 UBE2D1 TMEM168 KIAA1958 LRAT COX6C NEXMIF NETO1 HSD17B11 LOC107055128 TAX1BP3 OMP IGF2R RAPGEF5 CLCN1 LIMA1
PCNX4 NARFL DNAJC13 RND3 ARSK TAMM41 FGL1B ABLIM2 ARAP2 BCL7A ELAPOR2 PIP4K2A CAMSAP2 PAPD5 DDX18 MSMO1 ARHGAP5 KCNJ5 HACD3 NIPAL4 HSD17B7 EMX2 NAA15 LOC418414 ZDHHC21
FOXO1 GPR27 IRAG1 MTHFD1 BIRC6 SLITRK6 CDC42 GHRL CD164 SH3KBP1 RP9 LOC769866 VLDLR C22orf39 LOC121106434 GALNT3 GFM2 PDLIM3 TRPV2 TPM3 SH3GLB2

Predicted targets, score 90 to 100 (18):
ANO5, HNRNPH3, RPS27L, LMO4, CSMD1, CPEB2, BBX, ETNPPL, MEGF10, RBM45, SLC25A33, NPTN, SNAI2, MCM4, RRAGC, HSD17B13, ZBTB24, THG1L

Transcript models since retired from RefSeq, score 80 or more (62):
- XM_015290845
- XM_015286183
- XM_015286454
- XM_015286444
- XM_015286456
- XM_015278826
- XM_015286453
- XM_015283761
- XM_015281303
- XM_015286440
- XM_015292024
- XM_015297371
- XM_015294037
- XM_015282433
- XM_015283765
- XM_015281943
- XM_004941372
- XM_015281946
- XM_015281944
- XM_015290847
- XM_015275998
- XM_004935236
- XM_015298585
- XM_004941368
- XM_004945565
- XM_004943816
- XM_015290848
- XM_015286449
- XM_015281945
- XM_015295800
- XM_015295825
- XM_015286443
- XM_015280105
- XM_015283763
- XM_015295814
- XM_015286447
- XM_015284560
- XM_015295808
- XM_015280698
- XM_015288010
- XM_015286448
- XM_004941374
- XM_015291974
- XM_015295822
- XM_015286451
- XM_015283762
- XM_004935235
- XM_004938282
- XM_422361
- XM_015290853
- XM_015282365
- XM_015290852
- XM_015283709
- XM_015286452
- XM_015285054
- XM_004943815
- XM_015286439
- XM_429188
- XM_015283534
- XM_015281947
- XM_015275131
- XM_015286182
